Relations of Homo sapiens TCP10L in curated interaction databases, through Pathway Commons

TCP10L interacts with APP (BioGRID) [PMID 21832049]; BACE2 (IntAct) [PMID 32814053]; BBLN (IntAct/BioGRID) [PMID 28514442]; BICD2 (IntAct/BioGRID) [PMID 28514442, 33961781]; BTBD1 (IntAct/BioGRID) [PMID 28514442, 33961781]; C2CD6 (IntAct/BioGRID) [PMID 32296183]; CCDC102B (IntAct/BioGRID) [PMID 32296183]; CCDC144BP (BioGRID) [PMID 33961781]; CCDC57 (IntAct/BioGRID) [PMID 32296183]; CCDC6 (IntAct/BioGRID) [PMID 28514442, 33961781]; CCDC70 (IntAct/BioGRID) [PMID 32296183]; CD2AP (IntAct/BioGRID) [PMID 28514442, 33961781]; CDR2L (IntAct/BioGRID) [PMID 32296183]; CENPF (IntAct/BioGRID) [PMID 28514442, 33961781]; CHMP5 (IntAct/BioGRID) [PMID 28514442, 33961781]; CIAO1 (IntAct/BioGRID) [PMID 32296183]; CLTCL1 (IntAct/BioGRID) [PMID 28514442, 33961781]; CRYAA (IntAct) [PMID 32814053]; CRYZL1 (IntAct/BioGRID) [PMID 28514442, 33961781]; DAPK3 (IntAct/BioGRID) [PMID 15910542, 21988832]; FBXO11 (IntAct/BioGRID) [PMID 28514442, 33961781]; FBXO25 (BioGRID) [PMID 23940030]; FBXO28 (IntAct/BioGRID) [PMID 28514442, 33961781]; FERRY3 (IntAct/BioGRID) [PMID 28514442, 33961781]; FHL2 (IntAct/BioGRID) [PMID 32296183].
TCP10L interacts with FRS3 (IntAct/BioGRID) [PMID 32296183]; FYCO1 (IntAct/BioGRID) [PMID 28514442, 33961781]; GATD1 (BioGRID) [PMID 33961781]; GCC2 (IntAct/BioGRID) [PMID 28514442, 33961781]; GRIPAP1 (IntAct/BioGRID) [PMID 28514442, 32296183, 33961781]; GRN (IntAct) [PMID 32814053]; HMGCS1 (BioGRID) [PMID 19953087]; HOMER1 (IntAct/BioGRID) [PMID 28514442, 33961781]; HS1BP3 (IntAct/BioGRID) [PMID 28514442, 33961781]; HTT (IntAct) [PMID 32814053]; IKBKG (IntAct/BioGRID) [PMID 20098747]; KIF20B (IntAct/BioGRID) [PMID 28514442, 33961781]; KIF2C (IntAct/BioGRID) [PMID 28514442, 33961781]; KLHL23 (IntAct/BioGRID) [PMID 28514442]; KLK6 (IntAct) [PMID 32814053]; LMO1 (IntAct/BioGRID) [PMID 32296183]; LMO2 (IntAct/BioGRID) [PMID 32296183]; LMO3 (IntAct/BioGRID) [PMID 32296183]; LRRK2 (IntAct/BioGRID) [PMID 29513927]; MAPK9 (IntAct/BioGRID) [PMID 32296183]; MAX (IntAct/BioGRID) [PMID 28514442]; MFAP1 (IntAct/BioGRID) [PMID 32296183]; MLLT10 (IntAct/BioGRID) [PMID 28514442, 33961781]; MXD4 (BIND/IntAct/BioGRID) [PMID 15469726, 21988832]; NCK2 (IntAct/BioGRID) [PMID 32296183].
TCP10L interacts with NDE1 (IntAct/BioGRID) [PMID 28514442]; NEFL (IntAct) [PMID 32814053]; NIN (IntAct/BioGRID) [PMID 28514442, 33961781]; NTAQ1 (IntAct/BioGRID) [PMID 32296183]; NUMA1 (IntAct/BioGRID) [PMID 28514442, 33961781]; NXF1 (IntAct/BioGRID) [PMID 32296183]; PAK1 (IntAct) [PMID 32814053]; PCNT (IntAct/BioGRID) [PMID 28514442, 33961781]; PICK1 (IntAct/BioGRID) [PMID 28514442, 33961781]; PMF1 (BioGRID) [PMID 21988832]; PPP1R21 (IntAct/BioGRID) [PMID 28514442, 33961781]; PRKCG (IntAct) [PMID 32814053]; PRPH (IntAct/BioGRID) [PMID 32296183, 32814053]; RALBP1 (IntAct/BioGRID) [PMID 32296183]; RNF20 (IntAct/BioGRID) [PMID 28514442, 33961781]; RNF40 (IntAct/BioGRID) [PMID 28514442, 33961781]; SAAL1 (BioGRID) [PMID 32296183]; SH3KBP1 (IntAct/BioGRID) [PMID 28514442, 33961781]; SMARCD1 (IntAct/BioGRID) [PMID 32296183]; SNAPIN (IntAct/BioGRID) [PMID 28514442, 33961781]; TBCK (IntAct/BioGRID) [PMID 28514442, 33961781]; TCEANC (IntAct/BioGRID) [PMID 32296183]; TCP10L2 (BioGRID) [PMID 28514442]; TNNC1 (IntAct/BioGRID) [PMID 21988832]; TNS2 (BioGRID) [PMID 25814554].
TCP10L interacts with TRIM55 (BioGRID) [PMID 31391242]; TRIM63 (BioGRID) [PMID 31391242]; TSSK3 (IntAct/BioGRID) [PMID 32296183]; USP4 (IntAct/BioGRID) [PMID 28514442, 33961781]; WFS1 (IntAct) [PMID 32814053].